Organism: Homo sapiens
Source: Alliance of Genome Resources disease annotations
Evidence codes: IAGP association of genotype and phenotype

Associated genes (1):
- GATA1 (GATA binding protein 1): implicated, IAGP PMID:14636651

Disease: myeloid leukemia associated with Down Syndrome
An acute megakaryocytic leukemia occurring in children with Down syndrome and that has material basis in mutation in the GATA1 gene.
Identifier: DOID:0080798
Synonyms: ACUTE MEGAKARYOBLASTIC LEUKEMIA IN DOWN SYNDROME; megakaryoblastic leukemia of Down syndrome
Parent terms: is a Down syndrome; is a syndrome; is a acute megakaryocytic leukemia
